Organism: Homo sapiens
Source: HGNC gene groups

Members (4):
SDHA, SDHB, SDHC, SDHD

Gene group: Mitochondrial complex II: succinate dehydrogenase subunits (SDH)
Succinate dehydrogenase or succinate-coenzyme Q reductase (SQR) or respiratory Complex II is an enzyme complex, bound to the inner mitochondrial membrane of mammalian mitochondria and many bacterial cells. It is the only enzyme that participates in both the citric acid cycle and the electron transport chain.  In step 6 of the citric acid cycle, SQR catalyzes the oxidation of succinate to fumarate with the reduction of ubiquinone to ubiquinol. This occurs in the inner mitochondrial membrane by coupling the two reactions together.
Identifier: HGNC group 641
Parent terms: subgroup of Mitochondrial respiratory chain complexes
